Kinase: BMX (BMX non-receptor tyrosine kinase)
Organism: Homo sapiens
Source: KEA3, PhosD.All library
Content: substrates predicted by PhosD

Predicted substrates (719):
ABI1 ABL1 ABL2 ACLY ACTN1 AFAP1 AFAP1L1 AIRE AJUBA AKT1 ALK AMPH ANKRD11 ANKRD12 ANKRD28 ANKRD40 ANKZF1 ANOS1 APBB1 APPL1 ARAF ARHGAP26 ARHGAP32 ARHGDIA ARHGEF11
ARHGEF2 ARHGEF3 ARHGEF7 ARID4A ARRB1 ARRB2 ASAP1 ASAP2 ASAP3 ASB2 ATG16L1 ATM ATR AURKA AURKB AXL BAG1 BARD1 BCAR1 BCAR3 BCL3 BCOR BCR BIN1 BIRC3
BLK BLNK BMPR2 BMX BRAF BRCA1 BSG BTK BTRC BUB1 BUB1B CALU CAMK2A CAMK2D CAMK2G CAMKK1 CAPN1 CASKIN1 CASS4 CBL CBLB CBLC CBLL1 CBR1 CCAR1
CD19 CD2AP CD33 CD38 CD4 CD79A CDC20 CDC34 CDK1 CDK14 CDK16 CDK2 CDK7 CDK9 CDKL2 CDKN2A CHD3 CHD4 CHD7 CHEK2 CHUK CIB1 CIRBP CISH CNBP
CNTFR CNTN2 COP1 CORO1C CORO2A CPSF4 CPSF6 CRK CRKL CSF1R CSF2RB CSK CSNK1E CSNK1G2 CSNK2A1 CTBP1 CTBP2 CTTN CTTNBP2 CYTH2 DAB1 DAB2 DAG1 DAPK3 DBNL
DCAF7 DCC DCUN1D1 DDX41 DGKI DGKZ DIDO1 DMWD DNM1 DNM2 DNMT1 DNMT3B DOCK1 DOCK3 DOCK4 DOK4 DTX1 DYRK2 EDC4 EED EFS EGFR EIF2AK2 EIF3B EIF3G
EIF3I EIF4B ELAVL1 ELMO2 ELOB EPB41L2 EPB41L3 EPHA2 EPHA3 EPHA4 EPHA8 EPHB1 EPHB2 EPHB3 EPOR EPS15 EPS8L2 ERBB2 ERBB3 ERBB4 ERRFI1 ETNK2 EWSR1 EZH2 EZR
F13A1 FASN FBXW4 FBXW8 FCGR1A FCGR2B FCGR2C FER FES FGD1 FGD6 FGFR1 FGFR2 FGR FHL3 FLG FLNA FLNB FLNC FLT1 FLT3 FN1 FNBP1 FRS2 FYB1
FYN G3BP1 G6PD GAB1 GAB2 GAPDH GATA1 GATA2 GATA3 GHR GIT1 GIT2 GRAP2 GRB14 GRB2 GRB7 GRK2 GRWD1 GSK3A GSK3B GTF2E1 HCK HDAC1 HDAC10 HDAC2
HDAC3 HDAC4 HDAC5 HDAC6 HDAC7 HDAC9 HECW1 HGS HLCS HNRNPA0 HNRNPA1 HNRNPA2B1 HNRNPA3 HNRNPAB HNRNPC HNRNPD HNRNPDL HNRNPF HNRNPH1 HNRNPH2 HNRNPK HNRNPL HNRNPLL HNRNPM HNRNPR
HOXA1 HOXA2 HOXA7 HOXA9 HSH2D HSPG2 IBTK ICAM1 IFNAR2 IGF1R IGSF8 IKBKB IKBKE IL2RG IL7R ING1 INPP5D INPPL1 INSR IRS1 IRS2 IRS4 ISG15 ITCH ITGB4
ITK ITSN1 ITSN2 JADE1 JAK1 JAK2 KANK1 KCNIP3 KCNJ3 KDM1A KDM4A KDM4C KDR KHDRBS1 KHDRBS2 KHDRBS3 KIF1A KIT KMT2B KRIT1 LATS2 LCK LCOR LCP2 LDHB
LIMD1 LIN28A LLGL1 LMO4 LPP LPXN LRIG1 LRRK1 LRRK2 LTK LYN MAGEA2 MAK MALT1 MAP3K11 MAP3K14 MAP3K3 MAP3K5 MAP4K1 MAP4K5 MAPK10 MAPK11 MAPK14 MAPK3 MAPK4
MAPK6 MAPK7 MAPK8 MAPK8IP3 MARK1 MARK2 MARK3 MARK4 MATK MATR3 MBNL1 MCF2 MDM4 MERTK MET MEX3B MEX3C MEX3D MICAL1 MID1 MKNK2 MNAT1 MST1R MTA1 MTA2
MTPN MYB MYL12A MYL6 MYLK MYO1E N4BP2 NCAM1 NCK1 NCK2 NCKIPSD NCOR1 NCOR2 NEDD4L NEDD8 NEDD9 NEK1 NEO1 NFASC NFKB1 NFKB2 NFKBIA NKD2 NKX2-1 NLK
NONO NOSTRIN NOTCH1 NOTCH3 NPHP1 NPM1 NPM3 NSD2 NTRK1 NTRK2 NTRK3 NUCLEOLIN NUMB NUP50 OSBPL1A OSTF1 OTUD7A PABPC1 PACSIN3 PAK1 PAK2 PAN2 PASK PAX7 PBX1
PCBP1 PCBP2 PCGF2 PDGFRA PDGFRB PDLIM4 PDLIM5 PDLIM7 PDPK1 PEAK1 PHGDH PHLPP1 PHLPP2 PIAS3 PIAS4 PIK3C2B PIK3CA PIK3CB PIK3CD PIK3CG PIK3R1 PIK3R2 PIK3R3 PIM1 PKN1
PLCG1 PLCG2 PLK1 PLS3 PLXNB1 PLXNB2 PLXNB3 PML POU5F1 PPIL4 PPP1R10 PPP1R13L PPP1R16A PPP2R2B PRAM1 PRICKLE3 PRKAA1 PRKAA2 PRKACA PRKCA PRKCB PRKCD PRKCH PRKCI PRKCQ
PRKCZ PRKD2 PRKDC PRKN PRMT2 PROX1 PTBP1 PTK2 PTK2B PTK6 PTPN11 PTPN13 PTPN14 PTPN21 PTPN3 PTPN4 PTPN6 PTPRB PTPRG PTPRJ PTPRK PTPRO PXN QKI RACK1
RAD18 RAF1 RAG1 RALY RALYL RANBP1 RASA1 RASGRP1 RASGRP3 RBBP4 RBBP7 RBCK1 RBFOX2 RBM10 RBM15 RBM38 RBM39 RBM4 RBM41 RBM42 RBM7 RBMX RBMY1F RBPJ RBPMS
RBPMS2 RBSN RBX1 RCHY1 RCOR1 RCOR3 REL RELA RELB REPS1 REPS2 RERE RET RIMS1 RIMS2 RIN3 RNF139 RNF2 RNF20 RNF31 RNF40 RNF7 RPH3A RPL23A RPS3
RPS6KA1 RPS6KA3 RPS6KB1 RUFY1 RUFY2 RYK S100A10 S100A11 SAE1 SAFB SAFB2 SAMSN1 SBK1 SF1 SF3A1 SF3B4 SF3B6 SFN SH2B1 SH2B2 SH2B3 SH2D1A SH2D1B SH2D2A SH2D3C
SH2D4A SH3BP2 SH3GL2 SH3GL3 SH3GLB1 SH3KBP1 SH3PXD2A SHANK2 SHANK3 SHB SHC1 SHC2 SHC3 SHC4 SHD SHPRH SIX3 SLA SLA2 SLU7 SMARCAD1 SMARCC1 SMN1 SMURF1 SNCAIP
SNRNP70 SNRPA SNX18 SNX9 SOCS1 SOCS2 SOCS6 SORBS1 SORBS2 SORBS3 SOS1 SOS2 SPEN SPTA1 SPTAN1 SPTBN1 SQSTM1 SRC SREK1 SRPK1 SRSF1 SRSF3 SRSF5 SSB STAC
STAP1 STAP2 STAT1 STAT3 STAT5A STAT5B STAT6 STK11 STK16 STK38 STRAP STUB1 SUMO1 SUMO2 SUMO3 SUMO4 SYK SYNCRIP SYNGAP1 SYT6 TAF3 TAOK2 TARDBP TBL1X TBL1XR1
TEC TEK TERF1 TERF2IP TGFB1I1 TGM2 TIAM1 TJP1 TLE1 TLN1 TLX2 TNK2 TNS1 TNS2 TNS3 TNS4 TP53BP2 TRAF4 TRAF6 TRIM21 TRIM27 TRIM28 TRIM32 TRIM39 TRIM41
TRIM72 TRIM8 TRIP10 TRIP6 TRPV1 TRRAP TSG101 TXK TYK2 U2AF1 U2AF2 UBA1 UBA5 UBASH3A UBASH3B UBB UBD UBE2A UBE2D1 UBE2D2 UBE2D3 UBE2D4 UBE2G1 UBE2G2 UBE2H
UBE2I UBE2K UBE2L3 UBE2M UBE2N UBE2V1 UBL4A UBR1 UBR3 UBXN7 UFC1 UNC5C USP20 USP22 USP28 USP33 UTRN VASP VAV1 VAV2 VAV3 VCAM1 VHL WAS WASL
WDR20 WDR26 WDR5 WEE1 WTIP WWOX WWP2 YES1 YWHAB YWHAE YWHAG YWHAH YWHAQ YWHAZ ZAP70 ZDHHC17 ZEB2 ZMYND8 ZYX
